Organism: Homo sapiens
Source: miEAA, miRTarBase mature

microRNAs (1):
- hsa-miR-26b-5p

microRNA set: NOX3
